# Vitamin A (retinol) metabolism

Organism: Homo sapiens
Source: EHMN, ConsensusPathDB

Genes (26):
UGT2B10, UGT2B7, CYP3A7, UGT2B4, ATP8A1, CYP1A2, UGT1A5, CYP26B1, UGT1A10, CYP1A1, UGT1A1, CYP26A1, UGT2B28, UGT1A4, ATP10A, UGT1A9, CYP3A7-CYP3A51P, UGT2B11, UGT2B15, ATP8B2, UGT1A6, ATP8B1, UGT1A3, ATP8B3, UGT2B17,
UGT1A7
